# AL049437

Organism: Homo sapiens
Source: LncTarD

Positively regulated targets (1):
- MAPK1 (mitogen-activated protein kinase 1): Parkinson's disease, ceRNA(miR-205-5p), apoptosis process(+);inflammatory response(+); PMID 32057949
